# premeiotic DNA replication

Organism: Xenopus laevis
Source: Gene Ontology annotations
Aspect: biological process
Evidence codes: IDA direct assay

The replication of DNA that precedes meiotic cell division.

Genes annotated directly (6):
- mcm2.L (minichromosome maintenance complex component 2 L homeolog): acts upstream of or within, IDA PMID:16369567
- mcm6.S (minichromosome maintenance complex component 6 S homeolog): acts upstream of or within, IDA PMID:16369567
- mcm5.L (minichromosome maintenance complex component 5 L homeolog): acts upstream of or within, IDA PMID:16369567
- mcm3.L (minichromosome maintenance complex component 3 L homeolog): acts upstream of or within, IDA PMID:16369567
- mcm7.S (minichromosome maintenance complex component 7 S homeolog): acts upstream of or within, IDA PMID:16369567
- mcm4.L (minichromosome maintenance complex component 4 L homeolog): acts upstream of or within, IDA PMID:16369567

Identifier: GO:0006279
Synonyms: DNA replication involved in S phase involved in meiotic cell cycle; DNA replication involved in S-phase involved in meiotic cell cycle; meiotic cell cycle DNA replication; meiotic nuclear cell cycle DNA replication; nuclear cell cycle DNA replication involved in meiotic cell cycle
Parent terms: is a nuclear DNA replication; is a meiotic cell cycle process
